Set: NCI-H1915
Species: Homo sapiens
Database: Harmonizome dataset COSMIC Cell Line Gene CNV Profiles
Description: Human non-small cell lung cancer cell line. (BRENDA Tissue and Enzyme Source Ontology, BTO_0004426)
Set type: cell line
Association: gene-cell line associations by copy number variation of gene across cell lines
Measurement: copy number variation by microarray

High copy number (43):
- STK39 (serine/threonine kinase 39)
- B3GALT1 (beta-1,3-galactosyltransferase 1)
- SCN7A (sodium voltage-gated channel alpha subunit 7)
- CLASP1 (cytoplasmic linker associated protein 1)
- RNU4ATAC (RNA, U4atac small nuclear)
- TFCP2L1 (transcription factor CP2 like 1)
- XIRP2 (xin actin binding repeat containing 2)
- IL6ST (interleukin 6 cytokine family signal transducer)
- TSN (translin)
- C2orf76 (chromosome 2 open reading frame 76)
- STEAP3 (STEAP3 metalloreductase)
- DBI (diazepam binding inhibitor, acyl-CoA binding protein)
- TMEM177 (transmembrane protein 177)
- PTPN4 (protein tyrosine phosphatase non-receptor type 4)
- C1QL2 (complement C1q like 2)
- TMEM37 (transmembrane protein 37)
- IL31RA (interleukin 31 receptor A)
- TMEM185B (transmembrane protein 185B)
- EPB41L5 (erythrocyte membrane protein band 4.1 like 5)
- ASAH2B (N-acylsphingosine amidohydrolase 2B)
- SCTR (secretin receptor)
- A1CF (APOBEC1 complementation factor)
- DKK1 (dickkopf Wnt signaling pathway inhibitor 1)
- PRKG1-AS1 (PRKG1 antisense RNA 1)
- CSRNP3 (cysteine and serine rich nuclear protein 3)
- GALNT3 (polypeptide N-acetylgalactosaminyltransferase 3)
- LOC100506124 (uncharacterized LOC100506124)
- TTC21B (tetratricopeptide repeat domain 21B)
- SCN1A (sodium voltage-gated channel alpha subunit 1)
- COBLL1 (cordon-bleu WH2 repeat protein like 1)
- SLC38A11 (solute carrier family 38 member 11)
- SCN2A (sodium voltage-gated channel alpha subunit 2)
- SCN3A (sodium voltage-gated channel alpha subunit 3)
- GRB14 (growth factor receptor bound protein 14)
- SCN9A (sodium voltage-gated channel alpha subunit 9)
- SNORA70F (small nucleolar RNA, H/ACA box 70F)
- INHBB (inhibin subunit beta B)
- GLI2 (GLI family zinc finger 2)
- RALB (RAS like proto-oncogene B)
- SGMS1 (sphingomyelin synthase 1)
- MIR605 (microRNA 605)
- PRKG1 (protein kinase cGMP-dependent 1)
- CSTF2T (cleavage stimulation factor subunit 2 tau variant)

Low copy number (5):
TMPRSS11E, NKAIN2, UGT2B28, MIR4509-1, HCG4B
